# FAM200B (zinc finger BED-type containing 11)

Organism: Homo sapiens
Source: ChEA3 tissue library, fibroblast
Content: genes co-expressed with the factor in samples of this tissue

Co-expressed genes (300):
C18orf32, SPRYD7, SKP1, CMC1, SUMO1, SRP14, LLPH, HSBP1, CAPZA2, PTS, COX16, HIGD1A, SRP19, NDUFA5, NDUFC1, TMBIM4, TVP23B, SNRPG, C1orf56, COMMD3, GTF2A2, VPS29, ARF4, RAB18, NDUFC2,
COPS8, ATG12, UBE2V2, ARLN, EMC4, EEF1E1, MPC2, DYNLT3, RBIS, NDUFB3, SAP18, TXNDC17, CHMP5, RPS27L, TOMM5, DSTN, MRPS10, TIMM17A, SPCS1, PSMA2, MRPL22, METTL5, MRPS18C, SEC22B, RIT1,
POLR2K, OSTC, PIGP, STMP1, SRP9, MAP3K13, MRPL13, TBPL1, ATP6V1G1, BET1, NUDCD2, PSMA3, DCAF13, CHURC1, MYL12B, SNRNP27, COMMD8, PSMA4, IER3IP1, ATP5MK, EID1, IFT25, LACTB2, RWDD1, FYTTD1,
COX20, ZNG1B, TXNDC9, C11orf58, MRPL33, TMEM126A, CFL2, UBE2N, UBE2B, COX6C, UNC50, GHITM, TMEM14A, RAP1B, WASHC3, SVIP, TXNL1, SS18L2, BTF3L4, DNAJC19, YWHAZ, C1orf52, FKBP3, CWC15, RAB1A,
ARPC5, TRIAP1, SMIM26, ZNF442, DCTN6, SPCS2, ATP6V1D, GNG10, GABARAPL2, DPY30, ISCA2, SELENOT, SAR1A, TMEM126B, PRDX3, COMMD6, UBLCP1, MTRES1, EIF1, EIF4E, UBE2D3, NBDY, VDAC3, RAMAC, RP11-113D6.10,
TAF9, TMEM60, SUB1, SELENOF, NDUFAF4, SH3BGRL, NDUFV2P1, CEP15, ADAM32, H3-3B, LINC00674, NDUFS4, ZNF706, SDHD, JKAMP, ZNF557, TMEM167A, GTF3C6, MED21, PPA2, CAMKMT, AK6, CHCHD7, TMEM230, DUSP11,
VBP1, SFT2D1, GOLT1B, PSMA1, PAIP2, ACTR10, TIGAR, SYF2, MRPL36, C15orf61, METTL23, SNRPE, RAB2A, SDCBP, SEPTIN7, TMCO1, CCDC90B, PDCD10, MGST3, C14orf119, HIKESHI, NIPSNAP3A, UTP11, RPP40, DNTTIP2,
CALM2, TCEAL9, NUCB2, KATNBL1, ZNG1A, PSMD12, ZFAND6, KGD4, GNG5, SEC61G, RBM7, SF3B6, PPA1, NDUFA1, KRT10, LAMTOR5, LEPROT, ETFRF1, SRI, REEP5, UQCRQ, LSM5, KRCC1, MCTS1, MRPL50,
MMADHC, NDUFAF2, RP11-80H18.3, MORN2, CNOT7, EIF1B, ZCRB1, SNX3, TCEAL8, LAMTOR3, SVBP, NDUFAB1, GLRX2, WBP4, TVP23C, PSMD10, LSM8, TMSB15B, PSMB5, ACOT13, RNF7, SELENOK, NUDT5, CNIH1, TMEM263,
ORMDL1, RP11-345J4.5, TMEM242, SMN2, SMIM8, SYPL1, UFM1, PFN2, CYCS, CAMTA1, SMIM10L1, YAE1, TFPI, MRPL1, DPH3, CISD1, AC027612.6, PTRHD1, SSBP1, LY96, SEM1, SLC38A6, MIEN1, MOB4, SEC61B,
TEFM, HACD1, SNX6, MORF4L1, TMEM35B, TSLIG1, UQCC5, TRNT1, AP3S1, ARL6IP5, MAGOHB, TIMM9, NXNL2, CTBS, ABCC6, CHMP2B, HPF1, SBDS, SMIM14, COX11, COX7A2L, TSTD3P, C1D, CHMP4A, RP11-572P18.1,
TRMT10C, KIAA1586, CBR4, NAA20, VTA1, PSMC6, LCA5L, COA3, SSR1, COQ10B, ERVK3-1, KRT10-AS1, OLA1P3, EEF1AKMT2, GNPDA2, UQCR11, PIGF, CACYBP, TMEM208, EXOSC1, NDUFA9, PYURF, ERLEC1, MED4, BLOC1S2
